acetolactate synthase activity
Rattus norvegicus, Gene Ontology annotations

Catalysis of the reaction: H+ + 2 pyruvate = (2S)-2-acetolactate + CO2. Can also convert 2-oxobutanoate and pyruvate to (S)-2-ethyl-2-hydroxy-3-oxobutanoate.

Identifier: GO:0003984
Parent terms: is a transketolase or transaldolase activity
Aspect: molecular function
Evidence codes: IBA biological aspect of ancestor

Genes annotated directly (1):
- Hacl2 (2-hydroxyacyl-CoA lyase 2): enables, IBA
